Organism: Homo sapiens
Source: Enrichr library Rummagene kinases
Set type: gene sets mined from supplementary tables of open-access papers
Resource: https://rummagene.com/

Genes (60):
- PPP6C (protein phosphatase 6 catalytic subunit)
- PMAIP1 (phorbol-12-myristate-13-acetate-induced protein 1)
- PNRC1 (proline rich nuclear receptor coactivator 1)
- RAB35 (RAB35, member RAS oncogene family)
- PIM1 (Pim-1 proto-oncogene, serine/threonine kinase)
- RAD51D (RAD51 paralog D)
- PIK3CG (phosphatidylinositol-4,5-bisphosphate 3-kinase catalytic subunit gamma)
- PPARG (peroxisome proliferator activated receptor gamma)
- RAD52 (RAD52 DNA repair protein)
- POLE (DNA polymerase epsilon, catalytic subunit)
- PIK3CB (phosphatidylinositol-4,5-bisphosphate 3-kinase catalytic subunit beta)
- RAD51B (RAD51 paralog B)
- PRDM1 (PR/SET domain 1)
- RAD51 (RAD51 recombinase)
- PLK2 (polo like kinase 2)
- RECQL4 (RecQ like helicase 4)
- PIK3R2 (phosphoinositide-3-kinase regulatory subunit 2)
- PRKCI (protein kinase C iota)
- RANBP2 (RAN binding protein 2)
- PGR (progesterone receptor)
- PRKDC (protein kinase, DNA-activated, catalytic subunit)
- PTCH1 (patched 1)
- RARA (retinoic acid receptor alpha)
- PIK3C3 (phosphatidylinositol 3-kinase catalytic subunit type 3)
- PIK3C2G (phosphatidylinositol-4-phosphate 3-kinase catalytic subunit type 2 gamma)
- PTPN11 (protein tyrosine phosphatase non-receptor type 11)
- PIK3R1 (phosphoinositide-3-kinase regulatory subunit 1)
- QKI (QKI, KH domain containing RNA binding)
- PMS1 (PMS1 homolog 1, mismatch repair system component)
- PIK3R3 (phosphoinositide-3-kinase regulatory subunit 3)
- PLCG2 (phospholipase C gamma 2)
- PRKAR1A (protein kinase cAMP-dependent type I regulatory subunit alpha)
- PTPRT (protein tyrosine phosphatase receptor type T)
- PDPK2P (3-phosphoinositide dependent protein kinase 2, pseudogene)
- RAD54L (RAD54 like)
- PRSS8 (serine protease 8)
- PTPRS (protein tyrosine phosphatase receptor type S)
- PIK3CD (phosphatidylinositol-4,5-bisphosphate 3-kinase catalytic subunit delta)
- PHF6 (PHD finger protein 6)
- RASA1 (RAS p21 protein activator 1)
- RBM10 (RNA binding motif protein 10)
- RAF1 (Raf-1 proto-oncogene, serine/threonine kinase)
- PTEN (phosphatase and tensin homolog)
- RAD51C (RAD51 paralog C)
- RAD50 (RAD50 double strand break repair protein)
- PPP2R2A (protein phosphatase 2 regulatory subunit Balpha)
- PDK1 (pyruvate dehydrogenase kinase 1)
- RAC1 (Rac family small GTPase 1)
- PIK3CA (phosphatidylinositol-4,5-bisphosphate 3-kinase catalytic subunit alpha)
- PTPRD (protein tyrosine phosphatase receptor type D)
- PPM1D (protein phosphatase, Mg2+/Mn2+ dependent 1D)
- PMS2 (PMS1 homolog 2, mismatch repair system component)
- PIK3C2B (phosphatidylinositol-4-phosphate 3-kinase catalytic subunit type 2 beta)
- PHOX2B (paired like homeobox 2B)
- PDPK1 (3-phosphoinositide dependent protein kinase 1)
- RAD21 (RAD21 cohesin complex component)
- PREX2 (phosphatidylinositol-3,4,5-trisphosphate dependent Rac exchange factor 2)
- POLD1 (DNA polymerase delta 1, catalytic subunit)
- RB1 (RB transcriptional corepressor 1)
- PPP2R1A (protein phosphatase 2 scaffold subunit Aalpha)

Gene set: PMC9336464-Table 4.docx-0-PDGFRB PDGFRB
Study: PMC9336464
